regulation of axon guidance (GO:1902667)
Caenorhabditis elegans, WormEnrichr library GO Biological Process GeneRIF

Set type: genes linked to the term through PubMed papers that mention both

Genes (44):
abi-1, cam-1, cdk-8, ced-10, clec-38, crml-1, daf-2, dlk-1, dpy-18, drag-1, enu-3.1, hif-1, hlh-17, jmjd-1.2, lin-17, lin-18, mau-2, max-1, mig-10, mls-2, mnm-2, mom-5, nurf-1, plr-1, rack-1,
rbr-2, rig-6, rin-1, rpm-1, sax-3, sdn-1, slt-1, unc-129, unc-130, unc-14, unc-40, unc-5, unc-51, unc-6, unc-73, vab-1, vab-3, vang-1, wsp-1
